# negative regulation of intrinsic apoptotic signaling pathway

Organism: Danio rerio
Source: Gene Ontology annotations
Aspect: biological process
Evidence codes: IBA biological aspect of ancestor; IEA electronic annotation

Any process that stops, prevents or reduces the frequency, rate or extent of intrinsic apoptotic signaling pathway.

Genes annotated directly (2):
- hyou1 (hypoxia up-regulated 1): involved in, IEA
- src (SRC proto-oncogene, non-receptor tyrosine kinase): involved in, IBA

Further genes annotated to more specific terms (10):
- bcl6aa (BCL6 transcription repressor aa)
- herpud1 (homocysteine inducible ER protein with ubiquitin like domain 1)
- bcor (BCL6 corepressor)
- ddias (DNA damage induced apoptosis suppressor)
- syvn1 (synovial apoptosis inhibitor 1, synoviolin)
- vax1 (ventral anterior homeobox 1)
- mdm2 (MDM2 proto-oncogene)
- nme5 (NME/NM23 family member 5)
- rnf2 (ring finger protein 2)
- vax2 (ventral anterior homeobox 2)

Identifier: GO:2001243
Synonyms: negative regulation of intrinsic apoptotic pathway; negative regulation of intrinsic apoptotic signalling pathway; negative regulation of mitochondrial-mediated apoptotic pathway
Parent terms: is a negative regulation of intracellular signal transduction; is a negative regulation of apoptotic signaling pathway; is a regulation of intrinsic apoptotic signaling pathway
Regulates: negatively regulates intrinsic apoptotic signaling pathway
Child terms with annotated genes: negative regulation of oxidative stress-induced intrinsic apoptotic signaling pathway (1); negative regulation of intrinsic apoptotic signaling pathway in response to DNA damage (1); negative regulation of endoplasmic reticulum stress-induced intrinsic apoptotic signaling pathway (2); negative regulation of intrinsic apoptotic signaling pathway by p53 class mediator (6); negative regulation of hypoxia-induced intrinsic apoptotic signaling pathway (1)
